Organism: Arabidopsis thaliana
Source: Gene Ontology annotations
Aspect: cellular component
Evidence codes: IBA biological aspect of ancestor; IDA direct assay

Genes annotated directly (14):
- AT5G67630 (P-loop containing nucleoside triphosphate hydrolases superfamily protein): part of, IDA PMID:32115743
- GAS41 (YEATS family protein): part of, IDA PMID:32115743
- AT2G47210 (myb-like transcription factor family protein): part of, IDA; IDA PMID:32115743; IBA
- AT4G36080 (phosphotransferases/inositol or phosphatidylinositol kinase): part of, IDA PMID:32115743
- SWC2 (DNA binding protein SWC2): part of, IDA PMID:32115743; IBA
- ARP4 (actin-related protein 4): part of, IDA PMID:32115743
- AT3G49830 (P-loop containing nucleoside triphosphate hydrolases superfamily protein): part of, IBA
- CHR11 (chromatin-remodeling protein 11): part of, IDA PMID:32115743
- ARP6 (actin-related protein 6): part of, IDA PMID:32115743; IBA
- PIE1 (SNF2 domain-containing protein / helicase domain-containing protein): part of, IDA PMID:32115743; IBA
- RIN1 (P-loop containing nucleoside triphosphate hydrolases superfamily protein): part of, IDA PMID:32115743; IBA
- MBD9 (methyl-CPG-binding domain 9): part of, IDA PMID:32115743; IBA
- AT2G17930 (Phosphatidylinositol 3- and 4-kinase family protein with FAT domain-containing protein): part of, IDA PMID:32115743
- SEF (HIT-type Zinc finger family protein): part of, IDA PMID:32115743; IBA

GO term: Swr1 complex
A multisubunit protein complex that is involved in chromatin remodeling. It is required for the incorporation of the histone variant H2AZ into chromatin. In S. cerevisiae, the complex contains Swr1p, a Swi2/Snf2-related ATPase, and 12 additional subunits.
Identifier: GO:0000812
Synonyms: SWR-C
Parent terms: is a histone deacetylase complex; is a INO80-type complex; part of nuclear chromosome
